Organism: Mus musculus
Source: MSigDB 2026.2.Mm, Mammalian Phenotype Ontology

Members (5):
Btbd7 Egfr Hs3st3a1 Hs3st3b1 Mmp14

Gene set: MP_ABNORMAL_SUBMANDIBULAR_GLAND_BRANCHING_MORPHOGENESIS
anomaly in the process in which the branching structure of the submandibular gland is generated and organized
Exact source: MP:0013542
